PMC3230611-pone.0028509.s004.xls-Sheet1-Supplementary Table S2 The List Of 273 Differentially Expressed Genes After Transfection Of STAT6 Specific siRNA In NCI-H460 Cells STAT6
Homo sapiens, Enrichr library Rummagene transcription factors

Study: PMC3230611
Set type: gene sets mined from supplementary tables of open-access papers
Resource: https://rummagene.com/

Genes (241):
TMEM184B, ABCA3, MYBBP1A, VPS37C, CDC42EP2, CNPPD1, HSPA8, CCN5, H4C2, BORCS6, CYP4F11, PBDC1, NUAK2, ARHGEF2, WDR25, MACROD1, H4C16, H4C9, METTL27, TTC5, CEBPA, ESM1, PTGER2, HSPA1A, UBASH3B,
SNRPA, LMTK3, H4C11, FGFR3, MFSD12, TSEN15, PLCG2, ADAMTS1, ARPC5L, ZNF239, ADM2, LHFPL2, ISG15, MDP1, SLC4A2, PCOLCE, TCEAL3, LMO4, EXOSC2, SIPA1L3, INSIG1, IGF1R, MORN4, SLC7A1, GPATCH4,
H4C1, CPA4, ZNF286A, ATF5, LYRM2, ADAM17, LPL, SOX8, H4C14, SNUPN, TNFRSF10C, ALKBH3, TNFRSF10A, FAM24B, SLC9A8, IFRD2, NES, RPF2, EPHA2, TAF9, HMGCR, CYP4F12, CENPL, POLR1H, DUS3L,
GTF2H3, MTG1, MT1X, TMEM185B, SLC31A1, IMMP1L, FAM24A, ZNF286B, LRFN4, UNKL, RNF187, LIAS, CHAC1, H4C5, EPHX1, ALDH3B1, PABPN1, ELL3, TNFRSF10B, CHIC2, SLC38A1, BCORL1, PCK2, FBXW4, WDR73,
STXBP6, SEC24A, NSMCE2, CWC27, ZNF385A, CCNY, PIM2, HSPA2, RRP12, PUS1, IRF2BPL, TIMM44, TRIB3, SGPL1, ARFRP1, CYP4F2, DCPS, NIBAN1, POLR3C, CKS1B, TNFRSF10D, GLS, ETV4, IFI27, PYCR2,
OSR1, SLC7A11, IFI27L2, SERPINB2, BORCS7, BCL2L1, MTHFD2, SLC7A5, SESN2, TATDN3, TUBA4A, H4C12, TPST1, H4C3, FAM13B, PHGDH, GPR137B, TUBB2B, CYP27B1, ABCA1, ZNF319, COA7, TRIM61, NEFL, DDX55,
EGFLAM, AARS1, TP53INP1, UTP4, CACNB3, H4C8, AIMP2, ZCCHC24, MMD, ITFG2, H4C13, TMEM79, ZBTB17, H4C15, RCL1, PES1, ABHD4, UBE2E1, DNAJC11, LSM10, DNAJC19, SLC1A5, TMEM268, FSCN1, PSPH,
ECHDC2, RB1, RRAGD, WIPI1, HMGCS1, TMEM74B, CDC42EP1, CA9, CHCHD4, TCEAL5, PPAN, CEBPG, NAP1L3, EIF4EBP1, EID3, CADM1, TRAFD1, CBS, ZSCAN18, RAB26, SMIM19, H4C4, MAP3K8, SH2B1, ATP7A,
NGRN, CSF2RA, MTM1, RNASEH1, ASNS, ATP8B4, SLC3A2, PKD1, H4C6, WDR74, AHNAK2, DNHD1, PIGO, AKNA, TCEA1, LONP1, MLLT6, STAT6, SF1, HAX1, RECK, FAM241B, YARS1, PTCD2, DHRS4L1,
MAGOH, DHRS4, HSPB3, ANKRD46, IDNK, MT2A, DCBLD2, IFI27L1, DHRS4L2, SERPINB8, MATCAP2, MRPL47, CNFN, PPAN-P2RY11, NNMT, GFUS
